Set: Chronic Polyarthritis
Species: Homo sapiens
Database: Harmonizome dataset DisGeNET Gene-Disease Associations
Link: https://www.disgenet.org/browser/0/1/0/C1735378
Set type: disease
Association: gene-disease associations curated from genetic association studies
Measurement: genetic association by data aggregation from genome-wide association and other genetic association studies

Genes (7):
- AIM2 (absent in melanoma 2)
- HSD11B1 (hydroxysteroid 11-beta dehydrogenase 1)
- ICAM1 (intercellular adhesion molecule 1)
- IL1A (interleukin 1 alpha)
- IL4 (interleukin 4)
- LRBA (LPS responsive beige-like anchor protein)
- TNF (tumor necrosis factor)
